PD229765
Homo sapiens, Probes & Drugs

Targets (4):
- ALDH1A1 (aldehyde dehydrogenase 1 family member A1): biochemical pActivity 5.0
- MEN1 (menin 1): biochemical pActivity 4.65
- TDP1 (tyrosyl-DNA phosphodiesterase 1): biochemical pActivity 4.05
- KMT2A (lysine methyltransferase 2A): biochemical pActivity 4.65
